Organism: Homo sapiens
Source: DoRothEA, low-confidence levels D and E
Confidence scale: A (highest, curated) to E (lowest, predicted from motifs or co-expression)

Confidence E, negative mode of regulation (1):
SDHB

Confidence E, positive mode of regulation (487):
ABCA10, ABCA8, ABCC6, ABCD4, ABI3BP, ABR, ACE, ACKR4, ACSF2, ADAM23, ADAM32, ADAMTSL1, ADAT2, ADCY7, ADD3, ADGRA2, AEBP1, AFAP1L2, AFF3, AGPAT4, AGRN, AHNAK, ALS2CL, AMPD2, AMT,
ANKRD36, ANKRD36B, ANKRD36C, ANKRD6, APBA1, ARAP1, ARGLU1, ARHGAP15, ARHGAP17, ARHGAP32, ARHGAP33, ARHGEF2, ARHGEF25, ARHGEF28, ARL10, ARMCX1, ASAP3, ASPN, ATP6V0E1, ATP8B4, AUTS2, AZIN2, BAZ2B, BICD1, BMP4,
BOC, BPHL, BST1, BTN3A1, BTN3A3, C1orf54, C1QTNF2, C1QTNF3, C1QTNF7, C2orf92, CA5B, CACNA1D, CACNB4, CAMK1D, CAPN2, CAPN3, CAPN6, CATSPERG, CATSPERT, CCDC14, CCDC171, CCDC180, CCDC191, CCDC39, CCDC74A,
CCDC74B, CCDC80, CCND2, CCNG2, CCNQ, CD109, CD44, CD46, CD47, CDH11, CDH8, CDK6, CDKN2A, CDON, CDRT4, CEP126, CERCAM, CFAP54, CHD3, CHODL, CHTF18, CLCN5, CLPP, CMTM3, COL16A1,
COL1A1, COL1A2, COL21A1, COL27A1, COL3A1, COL4A3, COL4A4, COL5A1, COL5A2, COL6A1, COL6A2, COL9A2, COLEC12, COX5A, CPXM2, CREB5, CRISPLD1, CRMP1, CROCC2, CUL7, CXCL12, CXCL14, CYP4X1, CYS1, CYTH1,
DAB2, DAPP1, DDX47, DENND11, DENND2C, DIRAS3, DMWD, DNM1, DOCK1, DOCK5, DOCK6, DPT, DTX4, DZIP1L, ECM2, EDA2R, EDNRA, EEF1AKMT3, EEIG2, EFCAB13, EFEMP1, EFEMP2, EFHC1, EHD2, ENPP1,
EPB41L2, ESR1, EXOC1, EXOC3L4, FAM111A, FAP, FAS, FAT3, FBN1, FBXO17, FBXO24, FCHSD1, FGF14, FGF7, FGF9, FGL2, FKBP10, FKBP9, FLRT2, FMNL2, FMO1, FNDC3A, FREM1, FRMD6, FSIP2,
FSTL1, FXYD6, GABBR1, GALNT12, GALNT16, GALNT5, GARRE1, GAS6, GATAD1, GBP1, GLIPR2, GLT8D2, GOLGA6L4, GOLGA8A, GOLGA8R, GPATCH8, GPNMB, GPR173, GPRASP1, GPSM1, GPX8, GRIA3, GSTM2, GSTM5, GXYLT2,
HAAO, HAUS7, HCG27, HDC, HECTD4, HEPH, HGSNAT, HHAT, HLA-DMA, HLA-DMB, HLA-F, HMBS, HMGN1, HPGDS, HPS4, HTRA1, IDS, IFT27, IGDCC4, IGSF3, IL10RA, IL17RD, IL34, INPP4A, INTS6L,
ISLR, ITGA11, ITGA2B, ITGBL1, ITPK1, JAG1, JAM2, KATNBL1, KCND2, KCNH8, KCNJ5, KCTD19, KGD4, KIAA0319L, KLF8, KLHL33, KLRK1, LENG8, LFNG, LGALS3, LIG1, LIMA1, LOXL3, LPCAT4, LRIG3,
LRP1, LRRC17, LRRC4C, LRRK1, LRRK2, LSP1, LTAP1, LTBP2, LTBP3, LTBP4, LUM, MAGEL2, MAN1B1, MANBA, MARCKS, MAST2, MATN2, MAU2, MBOAT1, MBTD1, MCOLN3, MDK, MED12, MFAP4, MGLL,
MGP, MMP16, MNMIP1, MORC4, MOV10, MRC2, MSRB1, MTCL2, MTMR1, MTMR11, MX2, MXRA5, MXRA8, MYEF2, MYH9, MYO15A, MYO19, MYOF, N4BP2L1, NAALAD2, NAV1, NAXE, NBL1, NBPF10, NBPF14,
NBPF15, NCKAP5, NCOA1, NECAP2, NEK3, NHLRC3, NHLRC4, NICN1, NINL, NIPAL2, NKTR, NLRC5, NLRP1, NOD1, NOTCH2, NREP, NRK, NRP1, NT5E, ODF2L, OGFRL1, OGT, OLFML1, ORMDL2, OSBPL5,
OSBPL7, OXER1, P2RX7, P3H3, PAK3, PCDHB14, PCDHB9, PCED1B, PCMT1, PCNX2, PCSK5, PCYOX1L, PDAP1, PDE5A, PEAK1, PEAR1, PELI2, PHACTR2, PHF2, PHLDB1, PHLDB2, PHTF2, PI16, PIK3R6, PITPNM2,
PKD2, PLA2R1, PLD2, PLEKHA5, PLEKHG4, PLEKHG5, PLEKHH2, PLPP5, PLPPR4, PLSCR4, PLXDC1, PLXNA3, PNMA8B, POFUT2, PPARG, PPFIA4, PPM1G, PRMT2, PRRG3, PRRT2, PRSS53, PRTFDC1, PSD3, PSMC5, PTCH2,
PTGFR, RAB34, RALGDS, RALGPS1, RASAL2, RBFOX2, RBM5, RBMS2, RBPJ, RECK, RGL1, RHOBTB1, RHOJ, RIMKLB, RNASET2, ROBO1, ROBO2, RTKN2, RUFY3, RUSC1, SAMD3, SAMD9L, SCAI, SCARA3, SCNN1D,
SDC3, SEPTIN5, SEPTIN8, SESTD1, SFXN3, SGK2, SGSM2, SHTN1, SLC22A17, SLC25A27, SLC26A11, SLC29A1, SLC2A10, SLC37A3, SLIT3, SLITRK6, SMARCA1, SMOC2, SOX6, SPATA18, SPATA6, SPECC1, SPON2, SPTAN1, SRSF5,
SSC5D, STAMBPL1, STARD9, STAT4, STING1, STMN3, SUN1, SYTL2, TANC1, TBC1D2B, TBC1D32, TBL1XR1, TBX19, TCEA3, TENM4, TET2, THBS3, TIMM23, TMEM144, TMEM176A, TMEM65, TMSB4X, TNFAIP2, TNFRSF14, TNFSF13B,
TNRC6A, TNXB, TOP6BL, TRAF1, TRAF5, TRANK1, TRIM22, TRO, TRPC1, TSHZ2, TSHZ3, TTC17, TTC39B, TTLL3, TUB, TVP23C, UBA7, UQCRFS1, UTS2B, VIM, VSTM4, VWA5A, WDR90, XAF1, YBX1,
YPEL4, ZC3H12B, ZC3HAV1L, ZDHHC11B, ZMYND15, ZNF385D, ZNF518A, ZNF519, ZNF662, ZNF704, ZNF789, ZNF83

Transcription factor: PLAGL1 (PLAG1 like zinc finger 1)
